5-HT 3 receptor (5HT3R)
Therapeutic Target Database, successful target

Synonyms: 5-hydroxytryptamine receptor type 3; 5-hydroxytryptamine receptor 3; 5-HT3R; 5-HT3 receptor; 5-HT-3
Class: GPCR rhodopsin
Function: This is one of the several different receptors for 5- hydroxytryptamine (serotonin), a biogenic hormone that functions as a neurotransmitter, a hormone, and a mitogen. This receptor is a ligand-gated ion channel.

Drugs by highest clinical status
Approved: Y-25130 (antagonist); Granisetron (antagonist); Ondansetron (agonist); Ramosetron (modulator)
Phase 3: Zatosetron maleate (modulator); Pancopride (inhibitor); Lerisetron (antagonist); Renzapride (modulator); LITOXETINE (modulator)
Phase 2: DDP-225 (modulator); AD04 (antagonist); KB-6806 (antagonist); Pumosetrag (modulator); Lintopride (modulator)
Phase 1: ADR-851 (modulator); ITASETRON (modulator); TAK-058 (antagonist); CVN058; BIMU-1 (modulator); Tedatioxetine (modulator)
Discontinued in Phase 3: RG-12915 (antagonist)
Discontinued in Phase 2: BRL-46470 (modulator); DAT-582 (antagonist); Lurosetron (modulator); SR-57227 (modulator); Fabesetron (modulator); E-3620 (modulator)
Discontinued in Phase 1: SEP-226332 (antagonist); WAY-100289 (modulator); Mirisetron maleate (modulator)
Terminated: CR-3124 (modulator); SC-52150 (modulator); SDZ-ICM-567 (antagonist); SRSS-021 (antagonist); GR-65630 (modulator); GK-128 (modulator); BP4.879a (antagonist)
Investigative: BRL 43694A (antagonist); S-21007 (modulator); SC-54750 (modulator); SC-52491 (modulator); (R)-zacopride (modulator); Ciproxifan (antagonist)
